GO term: angiogenesis involved in wound healing
Species: Canis lupus familiaris
Database: Gene Ontology annotations
Description: Blood vessel formation when new vessels emerge from the proliferation of pre-existing blood vessels and contribute to the series of events that restore integrity to a damaged tissue, following an injury.
Identifier: GO:0060055
Parent terms: is a angiogenesis; part of wound healing
Child terms with annotated genes: vascular wound healing (7)
Aspect: biological process
Evidence codes: IBA biological aspect of ancestor; IEA electronic annotation

Genes annotated directly (2):
- HPSE (heparanase): involved in, IBA; IEA
- PRCP (prolylcarboxypeptidase): involved in, IBA; IEA

Further genes annotated to more specific terms (6):
ADIPOR2, CD34, GATA2, MCAM, NDNF, NPR2
